NUAK2 (NUAK family kinase 2)
Homo sapiens, KEA3, PhosD.All library

Content: substrates predicted by PhosD

Predicted substrates (18):
ACVR1 AURKB CDK1 DCUN1D1 LATS1 LATS2 LIMK1 MARK1 MAST2 NUAK1 NUAK2 PLK1 PRKAA1 RAF1 STK11 STK3 STK4 TGFBR1
